# Keratan sulfate/keratin metabolism

Organism: Homo sapiens
Source: miEAA, miRPathDB Reactome mature

microRNAs (1):
- hsa-miR-1248
